Gene set: hsa-miR-4312
Species: Homo sapiens
Database: Harmonizome dataset TargetScan Predicted Conserved microRNA Targets
Link: http://www.targetscan.org/cgi-bin/targetscan/vert_70/targetscan.cgi?mirg=hsa-miR-4312
Set type: microRNA
Association: target gene-microRNA associations predicted using conserved miRNA seed sequences
Measurement: association by computational motif search

Genes (155):
ITGB8, CADM2, RIMS1, HTR7, IRAK4, PHF14, GRIA2, ERBB4, DENND5B, KRIT1, PDCD4, ZNRF3, SEPTIN6, PTCHD4, ALG6, TGFB3, SF3A3, KCNJ11, CACNB4, KRAS, CAPZA2, CXADR, RET, HMGB3, NEXMIF,
KIAA0319L, PTGER2, CHST7, OSBPL11, MCM9, EPC2, NKIRAS2, SLC8A1, GATC, TCF15, CTNND2, SH3RF1, PDHA1, DIXDC1, SHISAL1, PTPN11, JPT2, RUNDC3A, PIK3R1, KLHL31, FLT3, LYPD6, SRSF6, ZNF689, SLC30A7,
TENM4, KREMEN1, NUFIP2, OLFM3, COPS2, PKHD1, SPRED1, FBXO41, SYT11, IRS1, CEACAM19, RBMS2, CNIH3, CXCL12, BPNT2, DENR, SESTD1, FUT9, CRKL, GIGYF2, ZNF618, ALG9, PPARGC1B, CTTNBP2NL, MYPN,
PAQR7, AMD1, TSC1, CMKLR1, ACTR1B, DOCK3, UBASH3B, OSBPL6, SPAG7, IFFO2, EDA, HECTD1, EDEM3, USP7, SUMF2, TET3, ZSCAN29, MDFIC, PRP4K, MOCS1, TRPM7, KPLCE, JOSD1, FAM120C, TMED10,
AGPS, ZBTB11, ZNF853, MBOAT2, GALNT6, GNG3, SPTBN1, CAMK2D, BASP1, HMGA1, ZNF24, USP13, ATP2A1, MYLK2, FECH, FOXP4, CDC42SE1, VWA3A, CPPED1, SLC1A3, CIT, TRAF7, SOX12, GGACT, EIF4E,
CALM1, FRAS1, BNC2, ST6GAL2, PLEKHG1, METTL8, RBBP4, AK2, PRICKLE2, PURB, ZDHHC9, RORA, FAM13A, GPR173, CLSPN, TPRG1, C11orf87, SH3PXD2A, DCLK1, USP46, HNRNPA3, CPD, KCMF1, MAPK1IP1L, CALN1,
CLCN5, RC3H1, CSRNP3, MEF2D, TNFSF15
